Bowenoid papulosis
Homo sapiens, Enrichr library Rare Diseases GeneRIF ARCHS4 Predictions

Set type: genes associated with a disease
Resource: https://www.ncbi.nlm.nih.gov/gene/about-generif

Genes (200):
NME2, TRIP6, MTHFD1L, TRMT61A, SLC4A2, CHPF2, NELFB, TRAF7, ZDHHC5, PTBP1, SLC7A1, TRIM28, SNRPB, CALR, H2AX, PRMT1, IRAK1, PABPC4, CHERP, PSMD3, WDR5, SLC39A7, FEN1, PPP5C, RCC2,
PLK1, AKT1S1, SRM, MTA2, ATAD3A, CDC42EP1, PA2G4, KIFC1, ADRM1, FLNA, GATAD2A, ZNF768, INTS1, MBD3, KLF16, U2AF2, TMED9, MAZ, PRELID1, SLC39A1, EIF3B, RANGAP1, INCENP, SART1, RRS1,
MYOF, ETF1, RCC1, WDR1, NCLN, MYBL2, MCM4, LMNB2, NT5DC2, GALNT2, CLPTM1L, STRN4, EIF4G1, UBE2M, ACTN4, SCAF1, VCP, MYBBP1A, PPM1G, HNRNPF, PHB1, UBE2Z, GCN1, SYDE1, ZNF598,
ENTR1, BOP1, NSUN2, NACC1, IQGAP3, MCM7, PSMD2, RAVER1, TFDP1, RAD23B, MOGS, STIP1, CARM1, TRIP10, PRRC2A, ZMYND19, PRPF19, NOC2L, AP3D1, SHC1, CDC37, PKM, CDC6, CRTAP, IPO4,
TUBB6, PALM2AKAP2, CNOT3, MRPL12, DAZAP1, RANBP1, LMNB1, GIPC1, ERF, HCFC1, SLC52A2, RBM42, SF3B4, LRRC59, NUP188, KHSRP, TPX2, TNFRSF12A, SHMT2, SDF4, E2F1, TEAD4, CLUH, AHCY, DHX37,
SLC1A5, BAX, LMNA, PKMYT1, CDC20, TOMM40, SSRP1, FOXM1, SURF4, UBE2S, TKT, LONP1, CAD, MICALL1, TPM4, SPINDOC, GANAB, C1QBP, P4HB, HNRNPUL1, ESPL1, EIF4H, SMPD4, CDT1, NCAPD2,
CHAF1A, RAB35, HNRNPAB, INF2, MCM3, PDIA3, FLII, DDX54, MAPKAP1, YBX1, MCM2, TK1, PVR, HNRNPL, POLD1, SNRPA, CCDC86, SLC25A10, FBXL19, PPP1R14B, PES1, HDGF, SENP3, FOXD1, CDCA5,
ANKRD52, SZRD1, EIF5A, TTLL12, TCF19, HASPIN, PPIF, KPNB1, TMEM250, VARS1, HDLBP, SMG5, ALYREF, CENPB, WDR4, ACTN1, PIEZO1, TPD52L2, YKT6, MYO1C, SEC61A1, UPF1, ICMT, THOP1, NIBAN2
